Organism: Arabidopsis thaliana
Source: Plant Cistrome DAP-seq (O'Malley et al. 2016) (part 2 of 2)
Assay: DAP-seq on PCR-amplified, unmethylated leaf genomic DNA
Peaks: 18270
Target rule: peak summit from 1,000 bp upstream to 200 bp downstream of the gene start

Genes with a peak near their start, continued:
AT3G30769, COBL11, AT4G14270, AT4G29100, AT4G33905, AT5G26840, AT2G39610, AT5G18970, AT2G35310, AT4G29710, AT4G15690, AT5G59260, AT1G12450, PFA-DSP4, AT5G53451, AT1G05770, AT4G37230, AT2G33815, AT4G39986, MYB119, AT5G54660, ZKT, AT1G10180, AT5G01030, AT5G13770,
ASE2, AT4G26450, AT4G26820, HMA2, AT3G46930, AT5G54990, PIP5K3, AT1G19000, AT1G18210, AT3G25290, AT5G47210, ERCC1, AT4G09012, XYL4, AT1G10652, CHL-CPN10, PME3, AT2G29880, RLP45, AT3G18620, AT5G59020, MIR833a, MAP70-2, APX3, AT4G39925,
AT1G54890, AT3G01270, SYP81, TDP1, NFD4, PDLP4, AT1G72350, UMAMIT11, AT2G05540, AT4G32350, AT4G22850, AT4G37100, AT4G34810, AT3G43750, AT1G67865, AT1G62181, SUMO2, WR3, AT3G13160, AT1G26590, AT5G01365, XERICO, AT2G18670, AT4G19620, UPS2,
AT4G17790, PSD2, AT5G07360, STIPL1, AT4G23620, BG5, AT4G03000, AT4G20880, AT1G19715, AT5G51260, MEE20, MGE1, HSP17.6II, HB22, AT3G47120, AT2G28920, AT4G01570, AT5G63130, NAC032, CSLG2, AT5G18750, AT1G79190, PAF1, AT2G45126, AT4G08455,
AT3G22750, AT3G56480, AT5G65900, GATA9, AT4G01355, AT5G13090, AT2G24370, ARA6, AT2G24320, c-NAD-MDH1, AT1G16825, AT2G23450, AT4G14920, AT1G74330, AT3G52330, ATSERAT3;1, AT1G23130, AT5G37920, AT1G13310, PBD2, MIR157a, AT3G16200, MEF19, AT2G01900, AT4G14165,
AT1G53820, ATL8, AT5G05985, RDM4, OPT1, AT2G27505, PDR2, AT3G50020, AT1G20790, SRF1, WRKY31, AT5G66817, ABCI11, CDS5, AT4G19520, AT3G56210, NAP, NUP1, BLH4, AT5G41380, MSRB1, CA2, TPX2, AT5G34780, AT1G02190,
BOP1, AT3G50860, AT3G62110, AT3G23020, ER, AT2G01422, UPS5, RLK, HBP5, AT1G08180, AT3G17712, AT4G25830, GONST1, AT5G05790, AT1G06690, RFO1, AT1G71500, ISPD, AT3G03070, AT2G34190, DHNAT1, AT3G47010, AT5G63700, PHB5, AT2G17723,
AT5G44520, FAP2, CAT9, GDPD3, AT4G34330, GRF6, AT3G43480, AT4G01880, AT2G40910, AT4G22120, AT1G09300, PLL5, AT1G09640, AT3G14390, AT1G80290, AT1G03070, TCP1, AT3G22250, NPG1, UPF3, AT3G04050, PAG1, AGT, RHL2, AT5G64670,
AT3G02650, AT5G36000, LRB1, AT1G11710, AT1G31300, MGDC, EIF4B1, AT5G64735, AT5G37460, AT5G64816, AT2G27360, ALIS1, WRKY32, THH1, YAB5, AT2G01600, AT3G02450, AT2G35470, AT1G44760, MGP4, AT5G53440, AT5G05070, AT1G73580, AT1G75560, GALS3,
SEP2, PMAT1, LEW1, RHF2A, AT1G55840, AT1G15120, AT4G27875, AT1G06990, WIH3, AT1G01540, LON2, CAX7, AT5G42740, AT3G10210, AT4G32750, AT1G13920, AT1G02030, AT3G52690, AT5G09270, AT3G48570, AT2G42340, RAB1A, AT2G18910, SIR, AT3G52070,
CYP716A1, AT2G02720, AT5G64680, AT3G19230, YKT61, AT3G21600, ORP1A, VLN3, AT3G21100, EXPB3, MSRB3, AT3G17998, TET14, ABCC4, AT4G22265, AT1G72890, AT4G05310, PME1, AT5G38396, AT4G27530, XK-1, AT3G57020, AT3G24420, ESR1, AT4G02210,
AT2G30530, CKL6, BFT, AT5G15420, AT5G43175, AT3G44755, AT2G40500, AT1G29620, AT2G37800, AT3G45440, TPR6, AT3G12180, scpl29, AT4G11670, PRPL11, AT2G06166, EXL5, mMDH2, AT1G75570, JAX1, ATG3, AT5G53045, RPL27AB, AT5G44470, AT3G17380,
ATCRT1, AT1G77160, AT3G27040, AT1G61730, NAKR2, AT1G72900, AT1G51130, XTH13, MIR835, AT1G06830, AT5G28300, AT3G10750, IGPD, AT1G52070, AT3G42390, NRPB2, AT4G03120, ATTPS6, MIR169k, AT5G43450, AT1G60783, FBA8, EML1, CBL1, TUB2,
AT3G43432, AT5G50290, AT3G43910, PDE320, XTH2, MPK18, GPT2, AT1G19373, AAT, AT1G55630, BKI1, AT4G02860, PEPR1, AT4G36440, AT4G27900, AT5G56670, LCR59, AT5G50990, AT1G72620, AT4G07675, AT4G30500, AT2G29820, AT4G18500, AT1G31080, C/VIF2,
AT5G51950, AT3G21460, AT1G23670, MYB31, AT1G64370, CCT1, AT1G27330, AT2G43450, AT3G07260, scpl21, NEDD1, AT2G45403, IMS2, MAKR5, PGSIP2, AT1G58007, LCR49, AT5G55690, AT1G09160, AT2G37420, AT4G12220, AT1G50110, AT2G18240, AT3G28460, TPPD,
AT1G70950, UMAMIT41, Fes1A, AT4G34170, ATM1, SAUL1, AT4G35589, TOZ, SCPL49, AT5G52580, AT1G23940, RHM3, CP12-3, AT2G27980, bZIP75, SIGE, AT1G28280, AT1G80940, AT5G02220, AT2G23142, AT5G47980, AT1G14810, AT1G48820, AT1G24267, GLR1.3,
CAM5, AT1G01770, HSFA1E, AT1G01810, PRA1.A2, SNF7.1, AT4G27250, AT3G05670, AT4G12917, ROPGEF6, AT5G44690, AT2G36970, AT2G22100, TPPH, Hop3, TERT, ftsh3, AT1G32740, GATA15, GPP1, AT4G03450, FRB1, AT3G59180, AT3G18870, HTA7,
B ALPHA, AT1G29530, PCR11, ELF5A-3, LCR24, AT3G62010, AT2G22580, AT1G13570, AT4G37175, MIR158a, AT2G28450, AT1G67870, AT3G03790, AT5G16460, AT5G55800, AT4G10080, AT1G68430, AT1G17150, AT4G30830, APK4, AT4G21060, AT5G64710, ENT7, AT3G49200, AT3G23740,
AT5G09910, AT2G47010, AT3G57980, QUA3, AT3G20900, AT1G28880, AT1G32880, AT1G53410, AT2G15500, MYB2, GUS1, RHB1A, VAM3, AT2G03505, AT1G36640, MGT2, THO1, AT5G03370, AT1G61480, AT2G41620, AT1G68180, AT2G41905, HHP4, XTH32, PRA1.E,
IPMI2, AT3G62080, GAMMA CAL2, LOH1, ACR10, KUP3, AT3G55550, AT3G20362, AT5G21910, PHR1, AT5G19840, AT1G49210, CXE5, AT2G33260, CYP51G1, AT1G12990, AT5G26720, GATL5, AT1G25460, AT2G19582, AT5G16590, SDRB, MAPKKK14, MSH5, MIS12,
AT1G52470, AT3G54625, AT3G22080, HMT2, AT2G41640, AT4G12670, AT5G59860, ABCG40, MAG1, AT2G24020, AT4G22760, CYP709B1, AT4G15670, AT4G36808, CYP96A8, AT4G20350, AT2G20970, VTC4, AT2G40240, AT2G22180, AT3G15250, AT4G01023, SDP6, ML3, AT3G52060,
AT4G21745, MT1B, MAB1, AT4G36640, NAP57, SVL4, AT3G17230, AT5G35970, AT4G13060, AT1G26771, AT5G09995, NHX4, AT2G31945, YSL7, AT1G23350, AT5G09300, AT3G04210, AT2G03020, GALK, AT2G43140, MTPB1, MAN6, AT5G60680, EMB1586, AT1G55770,
AT3G49900, AT3G15410, ACT4, AT4G20770, AT1G11040, AT5G25970, AT1G74350, AT5G37930, YUC1, AT5G38570, ABCC15, ABO1, FHL, AT2G38870, XTH24, AT3G56250, TAS1C, AT1G60680, ARF6, RGP1, AT3G20230, AT1G31490, AT5G52690, AT5G26800, YUC2,
AT3G61770, AT3G46614, AT5G42470, AT2G20320, AT5G45410, FBS3, SAR1, LpxD2, LCR30, CKA1, LEC2, ING1, AT3G06760, SUVH2, AT4G24015, AT4G20330, AT3G53400, KCS16, AT3G12850, LACS4, TMT2, AT3G58130, AT2G41360, AT1G06760, AT5G04830,
AT59, AT3G54450, AT5G17650, TBL27, AT4G17612, MIR406, MAPKKK19, AT2G21920, AT2G20400, RAP74, AT5G67490, UBQ7, FUM1, AT2G13295, AT1G62350, MC1, PMSR3, PHYE, PPCK1, AT3G32960, AT4G12405, AT3G04650, AT2G03010, INT3, AT3G27400,
WNK5, PLC1, AT1G54920, SBE2.1, CBL5, BBX12, LOG1, CHUP1, CP1, RBP47B, AT5G46140, AT3G45851, AT5G07910, AT1G10585, AT3G60490, RP2, AT1G28250, AT2G40435, MYB12, AT3G16712, AT4G36270, MIR826a, LTA2, AT1G64470, AT3G14730,
PP2-B11, PAP10, IAA16, GulLO2, ASIL1, AT3G56420, AT1G04660, AT2G24300, MS2, PHT1;4, ATR, RLP55, AT1G23110, AT1G72460, AT2G44010, APT5, LCR17, AT1G49560, AT5G09443, AT2G29870, PAH1, AT1G36070, ERL2, AT1G27070, AT1G48650,
AT1G30660, GATL3, TRI, AT2G01100, SPP1, AT5G14850, AT3G01570, AT3G29830, AT5G11290, AT2G33760, UREG, AT4G39680, WEE1, UMAMIT45, AT1G19260, AT5G40855, AT4G30490, AT3G18840, AT4G24950, CLPB2, AT4G33540, AT5G02080, AT5G25080, AT3G11490, AT4G18970,
MIR169n, AT2G14290, AUG6, AT2G30230, FC2, AT1G56630, AT3G30160, AT5G07170, AT4G39745, APG10, LCR75, SPX4, AT1G20250, AT3G48275, AT2G19080, AT4G31740, AT1G27550, SIP1, AT1G77138, AT1G65900, AT2G35859, AT1G55750, EDM2, AT1G30300, AT1G13448,
AT1G28690, CAT5, SEP4, PAP20, AT5G61540, AT1G13755, TLP9, NADP-ME3, DPMS3, HAE, AT5G11410, AT4G15660, U2.2, AT4G28440, AT1G35410, SARA1A, AT2G29520, LBD35, MSL3, AT4G26810, ABIL3, SAMC2, AT5G22160, FKBP12, DL1B,
AT3G49480, AT5G66330, AT1G11380, AT1G66780, UGT76C1, AT4G34630, FIO1, AT4G31441, ERF15, MAP1C, AT4G00880, AT2G28330, AT4G05270, RK2, AT1G49380, AT2G12461, AT2G24040, DMP7, AT4G30650, ALDH10A9, PAP24, NF-YB11, AT1G47740, CYP86B1, PROT1,
AT4G13860, KLCR2, AT4G32342, RRC1, PGK, LSH10, AT1G63660, MSL2, AT5G42610, PUB4, CYCP1;1, AT1G05780, ORG1, SPL1, AT5G63740, AT4G19910, AT2G34355, AT4G15990, LD, AT1G04780, KPL, AT1G31790, AT2G35612, AT3G61800, AT3G04040,
AT5G67510, AT3G46020, AT3G49055, AT3G62930, NF-YA4, AT3G55860, AT2G30540, CYP86C2, AT5G61910, AT1G08310, AT1G70780, AT1G32010, SDT, CYP71B11, AT1G80500, SPS1F, AT1G09170, Mik, AT4G39672, FMO, AT2G20562, MUR4, SOT12, AT5G45280, AT1G28770,
AT4G00520, AT2G28440, HOL1, FIP1[V], RL1, MYB3R2, AT3G14560, AT3G46850, AT3G11230, AT4G02900, STO, ATX2, AT5G20370, AT1G18180, AT2G34810, UTr7, AT3G48980, CAS1, AT3G28440, AT5G05050, AT2G34740, AT3G21790, AT4G30540, XTH28, AT1G70470,
UCNL, AT3G59300, LFR, AT1G80850, AT5G62110, AT2G39650, AT1G70900, TET2, AT2G43310, AT5G13350, AT5G41860, UGT78D2, TIF3C2, ESK1, UMAMIT34, CYP89A3, AT2G46787, AT1G65120, NRT2.4, NADK2, AT2G30362, SQD1, CaS, AT2G24670, AT2G43230,
YSL1, AT3G27550, AT3G48060, AT1G74730, AT3G12345, EMB2775, AT4G37090, ATSYTF, AT1G01130, DRIP1, AT1G03365, PMEI5, PATL2, NRT2.3, AT1G30800, AT1G28930, HTA10, AT5G53310, AIL7, TRP1, AT3G20240, GSTZ2, AT5G65530, DUT1, AT5G40690,
AT5G09570, AT5G15080, AT2G34060, emb1644, AT1G70280, MEB2, AT5G51180, AT1G28530, AT2G27260, EMB2765, AT3G55870, AT4G14240, AT3G48940, AT3G18952, AT2G32470, AT4G16807, AT4G26960, AT3G49990, AT3G25400, YSL4, BCAT7, MTR4, AIR12, AT3G10439, AT2G38660,
AT1G72250, WIN2, AT1G68300, AT1G23650, AT3G24000, AT5G40405, AT1G14210, PBP1, ILR2, TPPC, AT3G46600, AT5G53930, NIT1, AT1G49230, AT1G05340, TOC33, AT4G38060, AR192, AT3G29034, AT4G11100, LCR68, AT1G10090, AT4G37250, DMR6, AT5G13520,
AT1G33110, CAT6, ERG28, AT3G18215, AT1G04420, AT2G43850, AT3G57570, AT1G67860, RECQI1, CYCP4;2, AT5G56160, Cand3, AT2G05600, SIZ1, AT3G27270, AT4G26180, AT1G52800, RLP29, FRD3, WNK7, AT1G63480, AT5G54100, AT1G69572, AT1G14250, AT3G21910,
AT1G69860, LAX2, AT4G14368, AT3G16930, AT3G14710, AT3G58180, AT5G01130, AT4G16630, AT3G46750, AT2G39100, LZF1, AT3G11320, AT3G54930, AT4G19430, AT2G37000, ATL3, AT3G28956, AT4G25150, AT3G28715, AT3G20380, FLA9, AT5G67390, AGL105, AT2G25305, ATTRX4,
AT1G01910, TPR4, AARE, NFU1, PHP, UMAMIT29, AT1G62050, TAFII59, GATA10, AT2G38920, AT3G15640, AT2G19572, PHS1, AT3G44820, AT5G41970, AT4G35710, AT1G54050, AT5G53220, AT5G61510, TRM11, AT2G04400, DET1, AT1G33710, AT3G22030, MS1,
ALE1, CRD1, ORC4, PEX1, XTH10, AT3G03400, AT5G54095, AT2G38820, PTR6, AT4G30740, AT4G17483, NLP7, AT4G16400, PAP28, TBL35, AT4G16470, AT1G68238, AT4G18320, SNL3, AT2G30000, RHS19, AGP22, ENODL4, AT1G71695, AT1G19020,
AT1G60340, AT1G26976, AT4G37225, FDM5, AT3G01230, NP2, AT5G49210, PDLP8, AT3G24517, AT4G14290, AT5G04350, LBD7, AT2G03430, AT1G26650, EDA39, CYP705A6, AT5G57400, AT1G27530, AT4G19800, KCS11, AT2G41910, ABCG20, AT2G25510, scpl6, SCAR4,
AT2G43110, TDT, AT2G33550, AT5G48360, AT1G78830, LBO1, AT4G25210, AT3G03726, AT3G28216, AT1G30060, ENODL11, AT4G09190, ASG1, AT4G36945, AT3G57460, AT1G29710, MC8, FLA17, PIP1;5, AT5G14600, GGPS6, AT4G29950, AHA10, AT1G02952, UBC33,
SDE5, AT4G16030, CIPK12, AT4G01883, DOT5, PGDH, AT5G46810, AT5G47740, ARFA1F, NAP7, U2B'', AT5G44530, AT1G10350, AT1G18560, AT1G65950, AT2G04360, PK3, AT5G15180, AT2G02050, AT1G30250, AT2G38010, AT2G39855, AT3G10860, CER7, AT3G10986,
AT5G59945, AT1G68600, IPS1, AT4G04360, bHLH38, AT1G55200, AT1G17285, RPA1A, AT1G33780, AT1G18485, AT1G78150, GLIP2, AT3G03456, CYCD6;1, SGP1, LTI78, MEE51, CYP77A6, MSRB8, GASA4, TIP1;3, AT1G52700, AT3G19970, EIF3K, SHM3,
AT3G17365, AT5G63190, HIK, AT1G32950, AT1G67855, AT1G22100, AT4G29990, IMPA-2, VEL1, AT5G38890, AT1G18810, AT1G12870, AT3G07820, AT2G40820, LYM3, AT2G25910, AT1G22600, PMI1, AT4G11985, TUA4, AT1G69520, AT3G27140, AT3G14780, FPF1, CASP,
AT2G38740, AT5G33390, scpl35, ELC, FMO1, AT1G34060, GR-RBP5, RALFL22, AT3G59540, AT5G08520, HESO1, RAN4, AT1G20640, ERD9, AT1G23120, AT3G24830, AT3G23600, AT3G20010, RGP4, PRXCB, AT5G02811, WAK4, CPK34, AT1G59833, VDAC1,
AT5G16740, RTM1, AT5G55210, AT1G36095, AT1G61930, AT4G03380, PFK7, AT1G34640, AT3G28430, SCRL4, AT2G40390, TAF4B, SBH1, STR18, AT4G16660, AT2G01554, AT5G40270, AT2G37470, SOB3, CYC1BAT, PHT1;5, AT4G13370, DGK2, AT1G03250, AT1G15790,
AT1G21080, TRB3, AT3G55430, AT4G09520, AT5G27770, AT5G64170, AT2G41250, DRD1, TUA2, AT5G46080, AT1G70600, AT2G33420, SCRL23, AT3G04780, MYB62, AT1G24147, AT1G18773, CRTISO, AT1G64530, EEL, AT4G04315, AT5G40100, ABCB4, DGD1, AT3G15420,
AT2G45610, IBS1, AT2G46140, AT5G05282, AT5G57640, AT5G43211, AT3G32036, LAP1, OBP4, AT5G52160, AT5G23170, AT2G15630, MYB118, GPS1, AT2G23300, AT1G76230, AT4G00238, AT3G26370, CXIP4, SHL1, AMT1;1, RIN1, AT4G08230, PMI15, PAL3,
KEG, AT4G19830, AT3G27230, AT1G33900, AT5G06440, CDC48C, AT2G29995, AT5G39020, AT1G03670, AT5G54400, PAP23, AT1G75200, ARD4, AT3G49080, AT4G11990, AT3G01313, AT5G26610, DIC3, 3xHMG-box1, AT5G20670, AT4G19890, AT1G15330, PLE, AT5G36980, AT3G03240,
PGR5-LIKE A, NRT1.8, AT4G13030, FKBP15-1, AT1G29785, AHG11, AT4G16670, AT1G30016, AT1G06645, WRKY7, AT3G10116, DCP1, AT3G11150, AT4G05631, AT1G30455, AT3G11000, AT1G05950, CYP71B25, AT2G16340, CDC48B, AT1G07705, AT1G03960, AT1G14780, chr31, AT1G20540,
UNE15, AT3G61680, AUF1, AT2G23940, AT4G35690, CF9, AT1G16810, AT2G41790, AT1G07190, AT1G17450, CNGC5, BZO2H1, AT5G55400, WRKY54, UGT76D1, AP3, AT5G64180, GGH2, EMB2753, AT1G29490, STH, AT3G17900, AT5G42146, AT2G24390, AGL56,
AT5G47900, AGT2, AT1G74929, AT1G73440, IQD1, GSTU2, AT1G34200, RNS1, AT4G31985, ARLA1B, KICP-02, AT5G56920, MEE25, AT2G33000, ROPGEF12, GDH3, AT2G40310, AT3G28870, AT3G24020, AT5G47710, AT2G38365, AT3G53550, MEF20, AT1G04680, ACO2,
NDB4, FUS9, ZIM, AT5G57080, AT4G35870, MIR2111a, AT1G68680, RHD1, AT3G51120, AT4G39810, AT2G29590, AT1G12960, SQS1, AT5G66600, AT1G79510, PPC2, AT4G28260, AT4G38980, NF-YA5, ECA1, AT3G58290, AT3G06868, AT3G50210, AT1G13200, AT5G56190,
AT5G41612, AT1G64100, AT1G07940, BCA6, HAK5, AT1G55220, AT3G58330, AT5G04380, AT1G18170, AT1G52540, CCA1, AT4G22610, AT3G07790, CLV1, AT2G40230, EMP1, SLAH4, AT2G38640, DRIP2, AT1G17147, AT3G13310, AT5G55880, AT1G71980, AT3G62940, AT1G61910,
CYP714A1, AT2G33255, AT4G18950, AT4G08875, AT3G22421, EER5, AT2G17140, AT3G14205, ENP, GATL6, HTA8, AT5G59600, PGM, AT1G55820, AT1G02540, PEX14, AT4G04972, AT3G19780, AT2G41000, AT5G46871, SK2, AT4G28230, AGL71, AT5G10340, AT4G33770,
AT5G38580, AT1G71520, ABCG31, AT3G09580, AT5G10210, AT2G24140, AT3G46950, AT5G28150, ACI1, AT3G48030, AT4G34360, AT3G45950, GC1, AT3G54440, CPK31, AT2G24735, MIR156e, PEN3, AT5G48960, TBL45, AT3G25720, AT3G58193, RABB1a, AT1G49730, AT1G16870,
FMO GS-OX4, GSR2, AT4G01390, SYP42, HTA11, SS3, PDIL1-2, AT4G07965, AT3G56310, AT1G16760, AT5G10460, AT2G30670, NodGS, AT5G02970, AT2G21110, AT3G44810, EMB2217, AT5G18910, AT5G49680, PP2-A14, AT3G23950, AT2G15560, AT1G29670, CYP91A2, RALFL2,
AT5G13720, AT3G46990, SYP61, AT3G17460, AT4G11680, BBX29, CYP78A7, AT3G10195, MGP1, ATL2, AT3G05430, FBS2, AT3G10320, BIP2, SAG18, TAO1, AT1G13810, TPS12, AT1G07885, MYB88, AT2G36280, HSI2, AT5G52550, MIR169f, MIR776,
AT1G69290, CXE13, GXM2, ACBP3, AT3G61118, ZAT6, RHS14, ATCSLA09, RVE8, PAP25, AT1G56400, AT5G56452, IDD14, AT5G61520, AT3G47070, RSW10, MES16, AT5G50120, YUC9, AT4G37220, AT5G49610, AT4G30670, AT3G29010, AT4G15563, MPK9,
NAS3, AT1G54980, AREB3, AT1G44740, AT5G27530, Cand1, AT2G29830, CYTC-1, SCRL5, AT3G58090, AT5G09540, AGD11, AT1G17790, AT3G47341, AT3G48230, MCC1, AT4G34310, AT1G30070, AT1G71280, AT5G61100, ATMRK1, AT5G62890, PRXQ, AT5G05570, BETA-TIP,
XYLT, CYCA1;2, AT4G20340, AT1G05330, AT1G29850, HCHIB, AT5G28500, AT5G51780, PDF2.5, AT5G56310, AT1G14300, AT1G60370, AT4G15830, AT3G56580, AT2G11462, ML5, CPK21, AT3G02840, AT3G21295, AT2G02510, AT4G01230, AT5G51730, AT1G73040, CSLD4, PRR3,
AT5G61950, AT3G62650, AT5G09290, AT1G70990, AT5G55580, ANNAT8, TBL2, AT3G22570, AT4G18380, BPG2, PUB17, CRT1a, PUB23, MC3, TPR8, AT4G28703, AT1G30470, AT4G19450, AT5G54700, CCH, AT5G40670, AT4G31350, AT2G44580, AT2G22110, AT4G01330,
AT3G04140, AT3G05050, AT1G28590, UMAMIT33, AT1G71850, TTN5, cpHsc70-1, AT4G14500, RBL3, AT5G65570, PRORP1, AT4G39530, AT5G20447, GATA3, ATMAP65-6, AT4G14170, AT3G15650, TGA3, AT1G01073, AT5G62510, AT5G25000, AT5G39250, UK/UPRT1, AT4G10470, AT5G64541,
AMT1;4, emb2394, ACLA-3, TOC132, DGD2, AT5G06700, AT1G65500, GLN1;4, AT1G25550, AT2G23390, BGAL17, AT4G01865, AT3G07250, AT5G57250, AT5G14560, AT1G80630, AT2G01023, AT1G78020, GCP2, AT1G10650, ATSUV3, MAPKKK20, TTL2, AT5G60285, TLP7,
AT1G16310, IAA11, AT3G07090, AT1G49475, AT4G23000, PYL7, AT1G53770, SMU1, ENODL6, ENODL22, AT2G16016, SPX2, PR5K, UEV1D-4, AT1G57613, AT3G07480, AT1G68820, APR2, AT3G46666, AT3G17152, AT4G26660, AT3G59750, AT3G04480, AT5G06560, AT1G20460,
TTA1, RABA3, AT1G32570, AT5G06890, UXS6, MYB22, AT1G64618, AT3G53965, LBD32, AT3G44090, AT4G03040, SNRK2.3, RL5, AT4G36032, AT5G46680, AT2G24780, AT5G11480, AT5G39410, PSL4, AT2G26100, AT3G05425, AT1G78995, AT3G22670, AT4G31520, AT4G32460,
AT2G24580, VSP2, AT5G47430, AT2G47880, AT1G19200, AT5G24350, AT1G21070, AT3G21360, DSS1(V), AT1G64295, ZAT, AT1G23270, VHA-A1, AT5G13240, AT5G04080, AT5G43520, MEB1, PRK4, UMAMIT17, DEG9, EME1A, AT4G10320, AT2G28140, MCM3, AT2G13363,
AT1G21395, AT1G23660, AT1G75210, PTEN1, bHLH121, SNOR30, AT4G32950, AT5G05240, DHS, AT5G65840, AT3G45673, AT3G21400, VAMP723, AT3G14670, sks3, AT3G55677, AT3G15740, AT5G20170, AT3G45210, AT1G52460, AT5G25475, CDC20.1, CYP79F2, LCR51, AT3G01750,
PNC2, AT4G00390, ECT8, RKD5, AT2G09795, AT5G62998, PAB1, AT2G24250, AT5G28190, AT3G61610, PTR1, AT1G61770, AT3G53830, AT1G67670, AT3G04760, UGT84A4, AT1G57710, AT3G50620, PHT1;9, AT1G28890, EPF2, AT5G54560, MENG, ROPGEF8, AT5G14680,
AT2G05760, AT1G20230, GLIP6, GRF9, AT3G09480, G6PD2, AT5G16420, AT3G15630, ATCAD4, AT2G47530, AT1G50100, NTL, AT4G13505, VLN5, ECT1, AT1G19210, FSD3, RPN12b, AT2G18193, TRH1, AT4G13190, AT2G36690, AT1G56418, AT5G26250, AT5G63240,
SYP41, PIP5K1, AT4G17000, HEMC, AT1G70870, LFY, ARI1, ECT7, CAF1, ZF2, AT1G06540, AT1G75295, AT1G78720, AT5G25920, AT3G49020, GLX2-5, AT3G09620, AT1G26400, AT3G26612, PrfB3, AT5G37890, AT5G37620, AT1G22470, AT1G76550, AT1G30880,
AT3G52535, AT2G14810, AT3G57120, AT2G43340, AT3G12880, UKL4, AT5G17340, AT1G13820, MYB48, TAS1A, ALDH11A3, LHCA2, AT1G09680, AT2G14800, AT5G63120, AT1G17780, AT1G65720, AT1G48080, EICBP.B, AT3G26960, AT2G33350, AT2G20110, AT5G01320, DFO, AT4G05590,
AT1G70782, AT5G46060, AT5G62140, ATG8B, CPK14, AT3G10580, AT1G61780, PLAT3, AT1G29240, GAPC1, AT4G04601, PIRL7, AT3G53490, UGT84A1, ROD1, RLP50, AT5G16130, AT4G25320, AT3G04970, AT3G50320, NRS/ER, EBS5, AT1G72840, AT1G31670, GC4,
FD4, AT3G28155, AT3G49744, AT3G04732, AT2G46190, AT3G53810, BTI1, PPD5, TCP2, NET2C, AT1G26580, AT5G05910, AT3G58196, AT2G36140, TOM2B, AT1G70030, AHP3, AT3G15070, TBL42, CRK25, AT1G54070, STT3B, MIR169h, NAC024, AT1G73325,
AT4G17720, AT1G28060, UBQ10, AT3G05060, AT5G44980, PAP14, AT3G11591, AT5G05010, AT2G01160, AT5G52420, AT5G25415, AT1G69190, NRPB9B, AT1G67170, AT5G38400, SAUR27, AT4G17620, AT5G59940, LHCA4, AT1G36510, CCC1, ATOEP16-2, AT1G22230, ARP8, AT3G06962,
AMY2, AT3G29680, AT3G11510, SNZ, AT3G02250, AT1G67460, AT2G46550, BMY2, AT5G54630, AT2G07213, AT1G30910, MYB121, AT3G29270, LIS, EMB1873, AT2G37195, SCRL10, AT4G28430, AT1G79100, AT3G08990, ROPGEF2, EIF3C, GDU6, AT3G27150, AT5G37380,
AT5G18740, AT2G28080, AT4G31130, MEF22, GPX6, AT1G52530, AT3G24530, MAP65-1, AT3G55760, AT3G15251, AT3G05170, AT3G59370, AT3G05975, AT2G37890, HAG1, DIN4, SKS1, AT1G77680, AT5G14430, RBL10, AT5G37420, AT2G48090, NOP10, AT3G15260, MIR156g,
ARF17, AT1G05430, AT1G80280, PP2-A10, CKX2, TPI, FUS3, HIT1, AT3G23170, AT3G16432, AT1G18410, AT5G48515, SDH7, PEPKR1, AT1G02550, AT1G61540, AT1G09665, AT5G26990, AT3G12385, FBA2, ABCA4, DYT1, AT4G33666, AT2G43535, AT5G48775,
AT2G41710, AT3G53580, CRLK1, AT3G30730, AT5G40020, AT5G48060, AT1G72480, SUN2, AT1G33010, WRKY29, AT1G51430, AT5G52270, AT5G14880, AT5G55140, AT5G59270, AT2G29605, AT4G12230, AT5G16860, PEPC1, AT1G77910, SUFE2, AT3G61962, AT3G25233, ASD1, SC35,
AT5G02760, AFP1, RFI2, UGT71C2, AT3G24820, AT5G38390, UPM1, AT1G66060, AT1G07050, AT5G48800, AT5G62720, AT1G02110, AT4G14120, PEX11D, AT5G23600, PROT2, GAUT6, AT5G18720, AT3G58240, AT5G40520, AT5G60700, RPS11-BETA, UGT72E2, MSS3, AT1G33475,
AT3G19184, AT5G42860, AT3G54800, AT1G07450, FD, USP, SBT3.12, AT5G40090, AT1G02630, AT3G13223, AT3G03370, AT1G04000, AT2G44798, AT4G18220, AT4G23900, AT4G23885, AT5G41350, KEA5, AT4G08310, AT2G43990, AT3G62570, AT1G48170, NG1, AT3G49725, AT1G20940,
ARR4, AT3G09032, AT5G27300, LIF2, GDH2, PS2, AT3G58430, AT1G06810, ATAF1, AT5G40530, ATCHX7, BZIP34, AT1G04850, WRKY9, AT3G03990, MIR169d, PLAT1, AT2G34530, AT2G25560, AT3G07340, FRS7, AT1G69610, AT5G10710, AT3G25573, CDT1B,
NAI2, ZPR1, AT5G22210, AT3G44510, AT5G35200, AT1G68030, AGL15, AT1G72090, AT1G17160, AAPT2, AT5G18540, AT3G15800, AT1G51380, GRF7, AT3G49540, AT4G18840, AT5G61360, GMI1, TOPP6, PUM8, AT3G01130, TRM24, AT3G05220, PSY1, AT5G55135,
AT4G03965, NUDX19, AT4G19190, AT2G41330, APX1, AT3G52240, AT4G29260, AT2G40004, PLDALPHA3, IREG1, AT3G22850, AT4G27435, MIR395b, PAP21, AT5G10680, PFA-DSP2, AT3G53040, AT4G19191, AT4G10820, eIFiso4G1, AT5G24050, AT5G07310, AT1G01305, AT4G12600, TRIP-1,
AT5G49690, AT2G26800, AT5G61570, PARG2, PRA1.B4, AT1G70944, AT5G55980, NDPK1, SDH2-3, AT5G37790, AT5G03390, ATCS, CID7, AT3G02510, AT2G44630, AT1G51850, AT1G09660, AT5G39840, EDR1, AT5G37470, FLP1, AR401, AT4G32030, FRO2, AT4G33490,
AT4G15430, VRN2, AT5G22600, MIR863, AT5G22794, AT5G53360, RAB11c, AT5G02850, AT3G14580, UCL1, CTEXP, UPS1, AT5G49060, PRA1.F4, AT4G18815, AT2G43180, AT2G32150, UBQ13, UMAMIT23, AT1G19025, LOS2, AT3G05320, AT4G18530, MIR868, AT2G22620,
AT4G06688, AT4G01210, KT5, RABA5b, RID2, AT1G34320, MYB84, AT1G34420, AT5G51800, AT5G64880, AT4G33120, AT5G63940, AT4G02055, AT3G02270, PSBP-2, AT2G29452, AT5G62570, SRC2, AT3G53560, AT2G03930, SCRL22, AT1G16705, AT3G44690, AT2G32710, GUN5,
PGSIP3, AT3G12730, IKU1, NAC023, AT3G23860, AT1G04300, AT5G37667, AT2G19350, AT3G50850, AT3G59500, AT1G79480, NGA3, NSP3, AT5G46915, ADS1, AT1G76640, BXL2, SWA1, AT2G34970, AT5G24820, PP2C5, NOI, APO3, AT2G39851, AT1G08165,
AT5G11660, AT4G24170, AT3G59270, AT4G37190, AT1G15450, AT3G53740, AT5G07590, UBC29, AT2G15260, MIR447b, AT5G35460, ROPGEF9, RGF3, AT2G43371, AT5G58660, GLU2, AT2G01275, SPL14, AT5G02980, AT3G18790, SP1L4, AT5G03995, PRXCA, AT1G08670, AT2G37840,
AT1G53040, AT3G50170, AT3G59890, AT1G68160, AT5G17930, AT5G46020, AT3G03890, AT4G16000, AT1G08580, AT5G41614, PAP5, PHT2;1, AT5G14110, AT3G11310, AT3G45242, RTFL8, AT2G23020, AT5G25930, AT3G22968, AT4G25410, CSLC6, SPX1, AT5G53800, HCF153, AT1G78400,
AT2G32970, AT5G24460, GG1, APP1, NTRB, AT5G38640, TRM34, DNF, GBF3, CRF4, NFXL1, AT5G03480, AT1G30890, TIFY7, AT5G34829, AT5G18630, AT5G11080, AT1G72510, AT5G05365, AT3G58980, ACS7, AT1G10120, UMAMIT31, NRT2.6, AT2G22795,
SR30, AT5G37960, AT2G20362, AT1G46696, AT3G08520, AT5G04980, NAC13, PHF1, RER1B, AT4G15390, AT5G12150, GLY1, AT1G62301, AT5G65660, AT5G28000, AT3G43623, AT3G03580, AT5G08300, AT4G23530, AT1G26200, U6-1, AT1G21540, VPS60.2, AT2G04395, ZW18,
VEL3, WLIM1, PHT3;1, ITPK4, AT4G00305, AT1G23460, CHR17, AT4G09360, AT1G17640, MPK2, GSTF5, AT5G43150, PRA1.G1, AT2G14660, AT3G21620, AT5G41190, AT1G07460, AT5G04120, XTH19, AT5G49200, AT5G35995, AT3G22961, AT3G18880, AT2G43860, AT1G23850,
MLO3, FIE, MSRB2, FLD, AT4G21215, HUA2, AT1G19376, AT3G03773, VIT1, AT3G06200, URE, NPQ7, AT4G21366, SIP1;2, UBC28, MIR472, AT4G15020, LBD14, AT2G17170, AT2G46490, GSTF10, RPS5B, AT3G07070, CYCD4;2, ENODL10,
AT3G16510, AT2G27430, AT3G14172, XTH12, AT3G26760, AT1G02830, AT5G61310, RbcX2, AT2G17650, AT2G15110, AT2G30460, QS, AT1G31440, DUR3, AT1G08005, AT5G49870, DIP2, LOS4, AT5G67150, PWP2, SOS2, AT2G40460, AT4G09130, AT5G20180, AT2G44260,
SAUR63, AT5G16070, AT5G29624, AT3G27570, AT5G10020, EMB2757, BETA-UP, HVA22F, AT1G71450, AT1G17940, GDPD5, AT5G56530, AT2G01800, scpl23, GNA1, AT2G37555, AT1G71060, PUP4, FWA, AT5G24260, AT1G51340, AHP1, ECT5, ITPK1, AT4G12590,
AT5G57230, AT4G18740, AT4G20290, AT3G45540, AT4G33900, AT1G67930, PRA1.A1, HPL1, TRANS11, AT5G66940, AT4G01595, NFXL2, UMAMIT26, AT2G30350, AT5G42840, AT1G24430, MRLK, AT3G52110, CLE25, AT2G44130, AT4G35733, AT2G44230, GDU7, AT5G10880, AT2G45290,
AT1G77855, AT4G09950, AT3G03210, FTRA2, RLP16, AT4G02610, AT3G60075, AT1G12490, AT1G53610, EMB2107, AT1G55680, AT3G60540, AT1G79950, AT4G39630, LCR37, AT1G12810, AT2G42388, AT3G59950, XTH14, AT5G26190, LARP6a, AT1G11490, AT2G29810, AT5G03030, CYP72A9,
AT5G23900, AT1G51370, SCPL43, AT2G05970, AT4G15820, NDC1, AT3G62200, TRFL1, AT4G14390, AT1G16680, AT5G45290, AT4G12090, AT3G20180, SYN1, AT4G00590, AT3G05540, AT2G27402, IRT1, AT2G20010, CYCA1;1, CPK22, FIM5, LBD5, AT3G51075, AT2G05420,
AT5G11620, AT3G09585, LBA1, AT4G23390, SPP, AT5G18250, TPR3, ECA4, AT5G24240, AT3G01950, AT3G14280, AT3G09863, AT5G60940, RBL1, CRK31, AT3G48460, AAE15, CMPG2, DEG14, MET1, AT2G16250, AT1G33020, AT1G33910, AT1G01310, AT4G19112,
EXO70H2, AT3G46070, AT1G43900, SUMO1, UCH3, SCRL3, CEP3, AT1G80120, AT5G46160, AGP41, AT2G24380, AT3G22580, AT2G33090, OFP16, AT1G66210, AT1G65295, AT3G60260, AT2G46050, AT1G09150, CUTA, NIH, AT2G43930, IQD22, MED19A, CPK27,
PUM3, AT3G48840, AT1G70505, AT4G34930, SRG3, AT3G49551, AT5G51490, CIP4.1, AT1G70350, AT1G37113, AT4G31680, AT1G78990, AGO9, HS1, AT5G07730, AT3G27900, AT5G45560, UGT84A3, AT2G33585, ATSK12, PUT4, APY1, CHAT, FBA5, AT4G02820,
AT5G47790, AT5G18920, APK2B, AT3G30430, AT2G34400, AT5G46770, J8, AT1G59740, AT1G55546, GID1A, AT1G62210, AT5G56368, AT1G73380, AT2G32750, bZIP5, AT2G22750, AT4G37608, AT4G34550, AT4G10955, AT4G30370, AT4G25610, LCAT3, AT5G32450, CYCT1;4, AT4G16680,
AT1G50880, AT2G43600, SCL33, AT1G55928, AT2G03490, KCS13, AT1G59725, AT2G31700, AT4G26280, AT4G38070, AT2G18196, AT5G08220, AT5G54340, ARF4, AT5G51840, AT5G49320, AT5G50423, AT1G72550, AT3G54804, PIN4, AT2G30720, EXPA8, AT5G22390, MIR399c, AT2G40095,
RLP3, AT3G21000, AT5G54010, AT3G51220, AT2G34280, AT5G65615, AT4G36580, ICDH, AT5G57885, SGR5, AT5G61970, AT1G65483, MEE49, UGE5, AT2G25370, AT1G66900, AT1G69340, AT4G27640, AT2G20100, MAM1, AT1G34360, AT3G24730, AT2G04305, AT3G49060, TCP4,
RSL2, RGLG3, RLF, PSK2, AT4G25300, AT3G26450

Regulon: AT3G24120 binding targets
Family: G2like
Product: Homeodomain-like superfamily protein
GEO sample: GSM1925314
